receptor-mediated bacteriophage irreversible attachment to host cell
Escherichia coli K-12, Gene Ontology annotations

The processes by which a bacteriophage initially commits to infection by binding the host receptor irreversibly. Disruption of the phage:cell complex at this step results in the loss of infective phage virions since the process is characterized by conformational changes of bacteriophage head and tail proteins and injection of bacteriophage proteins into the infected cell.

Identifier: GO:0098002
Synonyms: irreversible bacteriophage attachment, binding of host cell surface receptor
Parent terms: is a entry receptor-mediated virion attachment to host cell
Aspect: biological process
Evidence codes: TAS traceable author statement

Genes annotated directly (1):
- tonB (Ton complex subunit TonB): acts upstream of or within, TAS PMID:128553
